Organism: Homo sapiens
Source: Enrichr library Rare Diseases GeneRIF Gene Lists
Set type: genes associated with a disease
Resource: https://www.ncbi.nlm.nih.gov/gene/about-generif

Genes (52):
- NSD1 (nuclear receptor binding SET domain protein 1)
- TACC3 (transforming acidic coiled-coil containing protein 3)
- RNF4 (ring finger protein 4)
- SLBP (stem-loop histone mRNA binding protein)
- IRF6 (interferon regulatory factor 6)
- INS (insulin)
- SLC15A1 (solute carrier family 15 member 1)
- KMT2A (lysine methyltransferase 2A)
- CRP (C-reactive protein)
- VAMP1 (vesicle associated membrane protein 1)
- FGF12 (fibroblast growth factor 12)
- NEK7 (NIMA related kinase 7)
- SCN5A (sodium voltage-gated channel alpha subunit 5)
- CXCL8 (C-X-C motif chemokine ligand 8)
- PRNP (prion protein (Kanno blood group))
- NELFE (negative elongation factor complex member E)
- KCNQ1 (potassium voltage-gated channel subfamily Q member 1)
- NELFA (negative elongation factor complex member A)
- CD209 (CD209 molecule)
- ATP1A3 (ATPase Na+/K+ transporting subunit alpha 3)
- TCF4 (transcription factor 4)
- NRXN1 (neurexin 1)
- FGFR3 (fibroblast growth factor receptor 3)
- BLM (BLM RecQ like helicase)
- GMPPB (GDP-mannose pyrophosphorylase B)
- SLC8A1 (solute carrier family 8 member A1)
- EGFR (epidermal growth factor receptor)
- CTSC (cathepsin C)
- NSD2 (nuclear receptor binding SET domain protein 2)
- ERCC6 (ERCC excision repair 6, chromatin remodeling factor)
- WFS1 (wolframin ER transmembrane glycoprotein)
- ADIPOQ (adiponectin, C1Q and collagen domain containing)
- RAI1 (retinoic acid induced 1)
- NR3C2 (nuclear receptor subfamily 3 group C member 2)
- APOE (apolipoprotein E)
- MBD5 (methyl-CpG binding domain protein 5)
- CACNA1C (calcium voltage-gated channel subunit alpha1 C)
- PURA (purine rich element binding protein A)
- BCS1L (BCS1 ubiquinol-cytochrome c reductase complex chaperone)
- SNTA1 (syntrophin alpha 1)
- SCN2A (sodium voltage-gated channel alpha subunit 2)
- WRN (WRN RecQ like helicase)
- ALDH18A1 (aldehyde dehydrogenase 18 family member A1)
- NICOL1 (NELL2 interacting cell ontogeny regulator 1)
- NPHS1 (NPHS1 adhesion molecule, nephrin)
- KCNJ1 (potassium inwardly rectifying channel subfamily J member 1)
- CNTNAP2 (contactin associated protein 2)
- MRPL36 (mitochondrial ribosomal protein L36)
- RETN (resistin)
- LETM1 (leucine zipper and EF-hand containing transmembrane protein 1)
- DOK7 (docking protein 7)
- NSD3 (nuclear receptor binding SET domain protein 3)

Gene list: Pitt syndrome
